Organism: Homo sapiens
Source: Alliance of Genome Resources disease annotations
Evidence codes: IEA electronic annotation

Associated genes (2):
- RRAGA (Ras related GTP binding A): implicated via orthology, IEA based on raga-1 (Cel)
- RRAGB (Ras related GTP binding B): implicated via orthology, IEA based on raga-1 (Cel)

Disease: ragopathy
A syndrome that has material basis in mutations in heterodimeric Ras-related small GTP-binding proteins (Rag-GTPases), which bind mTORC1 in an amino acid-dependent manner and serve as crucial regulators of its kinase activity towards various substrates.
Identifier: DOID:0061140
Parent terms: is a syndrome
